# positive regulation of carbohydrate metabolic process

Organism: Escherichia coli K-12
Source: Gene Ontology annotations
Aspect: biological process
Evidence codes: IDA direct assay; IEA electronic annotation

Any process that activates or increases the frequency, rate or extent of the chemical reactions and pathways involving carbohydrate.

Genes annotated directly (1):
- malT (DNA-binding transcriptional activator MalT): involved in, IDA PMID:37582800; IEA

Complexes and other annotated entities (1):
- MalT transcriptional activator complex: involved in, IDA PMID:37582800

Further genes annotated to more specific terms (2):
ptsH, dgcC

Identifier: GO:0045913
Synonyms: positive regulation of carbohydrate metabolism; up regulation of carbohydrate metabolic process; up-regulation of carbohydrate metabolic process; upregulation of carbohydrate metabolic process
Parent terms: is a regulation of carbohydrate metabolic process; is a positive regulation of metabolic process
Regulates: positively regulates carbohydrate metabolic process
Child terms with annotated genes: positive regulation of glucose metabolic process (1); positive regulation of cellulose biosynthetic process (1)
